Ribosome: S6 kinase
Caenorhabditis elegans, WormCat

Genes (6):
rsks-1, rskn-1, rskn-2, F28C10.3, R04A9.7, rskd-1
